Gene set: PMC3470785-NIHMS377161-supplement-3.pdf-458-BCL6 BCL6
Species: Homo sapiens
Database: Enrichr library Rummagene transcription factors
Study: PMC3470785
Set type: gene sets mined from supplementary tables of open-access papers
Resource: https://rummagene.com/

Genes (35):
AK9, ALOX5, CENATAC, CTSB, CXCL16, CYB561D2, DCC, DNAJB2, DNAJC18, DYRK1A, EIF3M, FABP5, FABP5P3, FLII, FOSL1, FOXE3, G6PD, GNG12, GRIN3A, HTATIP2, LDHAL6A, LDHAL6B, MMP19, NDUFA9, NDUFAF1,
OTOS, OTUD5, PNPT1, RUNX3, SATB1, SEPSECS, SLC9A7, SPRR1B, SUPT16H, TOR1AIP1
